# BcDNA:SD07008 (uncharacterized protein)

Organism: Drosophila melanogaster
Source: TFLink, small- and large-scale evidence

Targets (34):
- mRpL41 (mitochondrial ribosomal protein L41)
- CG5558
- Lon (Lon protease)
- CG1888 (uncharacterized protein)
- Sema1a (Semaphorin 1a)
- CG8079 (uncharacterized protein)
- sp3 (spermathreecae)
- Fbw5 (F-box and WD repeat domain containing 5)
- mRpL23 (mitochondrial ribosomal protein L23)
- CG13506 (uncharacterized protein)
- CG34126 (uncharacterized protein)
- eIF2Bbeta (eukaryotic translation initiation factor 2B subunit beta)
- nudC (nudC)
- gs (grandchildless)
- CG34126-RB
- Fkbp14 (FK506-binding protein 14)
- Nsun5 (Nop2/Sun-like domain containing protein 5)
- Brf (Brf RNA polymerase III subunit)
- CG13921 (uncharacterized protein)
- PNPase (Polynucleotide phosphorylase)
- PIG-F (Phosphatidylinositol glycan anchor biosynthesis class F)
- Ugalt (UDP-galactose transporter)
- Gprk2 (G protein-coupled receptor kinase 2)
- sds22 (sds22)
- Elp5 (Elongator complex protein 5)
- vls (valois)
- E23 (Early gene at 23)
- CG9147 (uncharacterized protein)
- RapGAP1 (Rap GTPase activating protein 1)
- CG9674 (uncharacterized protein)
- CG13921-RC
- bwa (brain washing)
- CG1275 (uncharacterized protein)
- CG8892 (uncharacterized protein)
